# negative regulation of DNA biosynthetic process

Organism: Homo sapiens
Source: Gene Ontology annotations
Aspect: biological process
Evidence codes: IDA direct assay; IEA electronic annotation; IMP mutant phenotype

Any process that stops, prevents or reduces the frequency, rate or extent of DNA biosynthetic process.

Genes annotated directly (7):
- ANKRD1 (ankyrin repeat domain 1): involved in, IMP PMID:11139470
- CDKN1A (cyclin dependent kinase inhibitor 1A): involved in, IMP (has input delta DNA polymerase complex) PMID:11595739
- DACH1 (dachshund family transcription factor 1): involved in, IDA PMID:16980615
- DUSP1 (dual specificity phosphatase 1): involved in, IEA
- KCNK2 (potassium two pore domain channel subfamily K member 2): involved in, IEA
- NIBAN2 (niban apoptosis regulator 2): involved in, IDA PMID:14602737; IDA PMID:17569660; IDA PMID:20032057
- NPPC (natriuretic peptide C): involved in, IEA

Further genes annotated to more specific terms (22):
- ACD (ACD shelterin complex subunit and telomerase recruitment factor)
- CTC1 (CST telomere replication complex component 1)
- DCP2 (decapping mRNA 2)
- EXOSC10 (exosome component 10)
- GNL3L (G protein nucleolar 3 like)
- HNRNPA1 (heterogeneous nuclear ribonucleoprotein A1)
- HNRNPC (heterogeneous nuclear ribonucleoprotein C)
- HNRNPU (heterogeneous nuclear ribonucleoprotein U)
- NAT10 (N-acetyltransferase 10)
- PARP3 (poly(ADP-ribose) polymerase family member 3)
- PIF1 (PIF1 5'-to-3' DNA helicase)
- PINX1 (PIN2 (TERF1) interacting telomerase inhibitor 1)
- PML (PML nuclear body scaffold)
- POT1 (protection of telomeres 1)
- STN1 (STN1 subunit of CST complex)
- TEN1 (TEN1 subunit of CST complex)
- TENT4B (terminal nucleotidyltransferase 4B)
- TERF1 (telomeric repeat binding factor 1)
- TERF2 (telomeric repeat binding factor 2)
- TINF2 (TERF1 interacting nuclear factor 2)
- TP53 (tumor protein p53)
- XRN1 (5'-3' exoribonuclease 1)

Identifier: GO:2000279
Synonyms: negative regulation of DNA anabolism; negative regulation of DNA biosynthesis; negative regulation of DNA formation; negative regulation of DNA synthesis
Parent terms: is a negative regulation of macromolecule biosynthetic process; is a negative regulation of DNA metabolic process; is a regulation of DNA biosynthetic process
Regulates: negatively regulates DNA biosynthetic process
Child terms with annotated genes: negative regulation of telomere maintenance via telomerase (22)
